Organism: Mus musculus
Source: Gene Ontology annotations
Aspect: molecular function
Evidence codes: EXP inferred from experiment; IEA electronic annotation; ISO sequence orthology

Genes annotated directly (7):
- Ttll5 (tubulin tyrosine ligase-like family, member 5): enables, EXP PMID:17499049; IEA
- Ttll9 (tubulin tyrosine ligase-like family, member 9): enables, IEA
- Ttll1 (tubulin tyrosine ligase-like 1): enables, IEA
- Ttll6 (tubulin tyrosine ligase-like family, member 6): enables, EXP PMID:17499049; EXP PMID:20530212; EXP PMID:21074048; EXP PMID:26829768; 2 more
- Ttll11 (tubulin tyrosine ligase-like family, member 11): enables, EXP PMID:17499049; EXP PMID:20530212; IEA
- Ttll7 (tubulin tyrosine ligase-like family, member 7): enables, EXP PMID:16901895; EXP PMID:17499049; EXP PMID:19152315; IEA; 1 more
- Ttll13 (tubulin tyrosine ligase-like family, member 13): enables, EXP PMID:17499049; IEA

GO term: protein-glutamic acid ligase activity, elongating
Catalytic reaction :(L-glutamyl)n-L-gamma-glutamyl-L-glutamyl-[protein] + ATP + L-glutamate = (L-glutamyl)n+1-L-gamma-glutamyl-L-glutamyl-[protein] + ADP + H+ + phosphate.
Identifier: GO:0106438
Parent terms: is a protein-glutamic acid ligase activity
